Organism: Candida parapsilosis CDC317
Source: Gene Ontology annotations
Aspect: molecular function
Evidence codes: IEA electronic annotation

Genes annotated directly: enables, IEA (12):
POX1-3, CPAR2_201240, CPAR2_807710, SDH12, SDH1, URA1, CPAR2_110100, CPAR2_210360, CPAR2_107360, PXP2, CPAR2_807720, DFG10

Further genes annotated to more specific terms (6):
CPAR2_106260, CPAR2_206620, CPAR2_206630, ERG24, ERG4, FAS1

GO term: oxidoreductase activity, acting on the CH-CH group of donors
Catalysis of an oxidation-reduction (redox) reaction in which a CH-CH group acts as a hydrogen or electron donor and reduces a hydrogen or electron acceptor.
Identifier: GO:0016627
Parent terms: is a oxidoreductase activity
Child terms with annotated genes: oxidoreductase activity, acting on the CH-CH group of donors, NAD or NADP as acceptor (6); oxidoreductase activity, acting on the CH-CH group of donors, oxygen as acceptor (4); steroid dehydrogenase activity, acting on the CH-CH group of donors (1)
